Organism: Drosophila melanogaster
Source: FlyBase phenotype annotations (phenotypic class, or the anatomical structure affected)

Genes whose perturbation gives this phenotype (3):
- Chro (Chromator): Chro<17a> PMID:17540360; Chro<109c> PMID:17540360
- east (enhanced adult sensory threshold): east<hop-7> PMID:17540360
- lin-28 (lin-28): lin-28<dF101> PMID:24963666; lin-28<dF30> PMID:24963666

Phenotype: muscle cell of abdominal temporary eclosion muscle DA
Any muscle cell (FBbt:00005074) that is part of some abdominal temporary eclosion muscle DA (FBbt:00059038).
Identifier: FBbt:00007671
Synonyms: DIOM cell; TDIOM cell; temporary dorsal internal oblique muscle cell
Parent terms: is a temporary eclosion muscle cell; part of abdominal temporary eclosion muscle DA
